mesothoracic bristle
Drosophila melanogaster, Alliance of Genome Resources curated wild-type expression

Any chaeta found in the mesothoracic segment of the adult.

Identifier: FBbt:00004298
Synonyms: mesothoracic chaeta
Parent terms: is a adult mesothoracic sensillum; is a chaeta
Child terms with annotated genes: sternopleural bristle (1); wing margin bristle (11); mesothoracic leg taste bristle (3); mesothoracic leg mechanosensory bristle (2); bristle of mesothoracic tergum (6)

Genes expressed here (2):
- Moe (Moesin): (pupal stage, in situ reporter) PMID:11861770
- E(spl)mgamma-HLH (Enhancer of split mgamma, helix-loop-helix): (prepupal stage P4, in situ reporter) PMID:10452845

Further genes annotated to more specific terms (21):
- ac (achaete)
- cv-2 (crossveinless 2)
- Desi (Desiccate)
- dpr1 (defective proboscis extension response 1)
- Dscam1 (Down syndrome cell adhesion molecule 1)
- Fmr1 (Fragile X messenger ribonucleoprotein 1)
- Gr22e (Gustatory receptor 22e)
- Gr28b (Gustatory receptor 28b)
- Gr68a (Gustatory receptor 68a)
- Ir52a (Ionotropic receptor 52a)
- js (jiangshi)
- mirr (mirror)
- Obp57d (Odorant-binding protein 57d)
- Obp57e (Odorant-binding protein 57e)
- Poxn (Pox neuro)
- ppk23 (pickpocket 23)
- ppk25 (pickpocket 25)
- ppk29 (pickpocket 29)
- sc (scute)
- sens (senseless)
- Tmc (Transmembrane channel-like)
